Organism: Homo sapiens
Source: Harmonizome dataset DepMap CRISPR Gene Dependency
Set type: cell line
Association: gene-cell line associations by sensitivity of cell line to gene knockdown
Measurement: relative cell proliferation

Genes (373):
CDH12, ATOX1, HERC4, HSPA4, ASAP2, TMEM37, TJP1, JHY, EHF, CRB3, ZCCHC2, SLC25A20, ACOT8, NECTIN2, CCK, PHACTR4, BAG6, VAC14, MAPT, TMEM179, CTNND1, SPOCK1, SPANXN1, RPL10L, RASAL2,
CNOT4, ATP7A, METTL9, RETNLB, GDF3, TP53BP2, ZNF232, SPOCD1, ATP6V1B1, KLHDC4, ESRP1, GPR150, PCDHGA2, CNN3, TMEM64, F11R, CLEC11A, SPTB, KRT6A, EPB41L5, PEX5, PRKCI, RAP1A, ZNF350, TTC3,
UMODL1, PEX14, SH3TC2, PPM1A, SEMA4D, CYP46A1, TKTL2, HSD17B4, OR52E4, FNBP1, CNTNAP3, SYNDIG1L, TNFAIP8, IGSF1, AFDN, ACBD5, PEX13, HOXA3, SLC39A6, PSMB8, DEFA6, MKI67, TMEM86A, PARD3, NGFR,
CFAP70, ZNF679, ARHGAP17, TMEM89, APOLD1, SEMA4B, SPRING1, PEX19, ILDR2, TMEM218, SMIM17, ACADVL, KCNG1, CDK8, CD5, ADAMTS15, PICALM, ACOX1, PROC, OR4D5, SEPTIN8, TREML4, MISP, MYL6, PDZD11,
DUSP29, CTNNA1, VWCE, VIL1, PEX3, ETAA1, FHIP1B, ARHGAP29, GYPC, MPZ, PNMA6A, LRRC8B, NHERF2, PDZD2, INKA2, EPHA8, TRIM62, PARD6B, PEX16, SNCAIP, NDRG4, TRPV3, MGLL, PEX6, RAB42,
UBXN4, GOLM2, PDK2, AMOTL1, SPINT1, C10orf88, TBC1D10A, TACR3, TECPR2, GRID1, TDO2, EMP2, DRAM2, ZCCHC3, VPS4B, CHMP1A, AMT, SHANK1, PEX2, LCE6A, FZD1, SPATA2, PRSS54, PEX1, TENT4A,
GPR135, EMC2, CADM4, TMEM82, INAVA, SESN2, ORAI2, ITGA4, CA8, FAM184A, TMUB2, TAX1BP3, SLC35F6, STAP1, CDH19, PPP4R4, SLC10A4, MTFR1, PRKACG, EFNA5, MNMIP1, CLDN5, XYLT1, HPCAL1, ABCB1,
SMIM24, H4C6, ITGA10, AMBRA1, SPARC, OLIG2, TAL2, FKBP10, SPATA45, MACIR, FEM1C, TNS1, SFRP1, MICB, SLC11A2, SLC5A9, CTSW, STRBP, HSPA12B, TRAF3, ATP1B2, CUZD1, MC5R, DDX25, USB1,
FBXW12, PTPRU, DMRTA2, DENND10, MAGEF1, CUX2, RASSF8, PCDHAC2, KRT77, FAM222A, E2F1, KIF2B, CARNMT1, SCARB2, OLFML3, KIFC3, KRT31, NMNAT3, MMP26, CFAP69, PEX10, DGLUCY, PHOSPHO1, ZNF680, CLDN4,
LDHAL6B, MAGEA4, FMR1NB, NEUROG2, LEAP2, SLC22A14, FUBP1, ZNF33A, CHLSN, MS4A8, MGAT5, AP2A2, RAB5IF, RNF126, IL21R, CYP8B1, GALNT16, ZNF317, RPE65, ZNF530, EGFR, DDX19A, POC1A, TRIM25, MYO1D,
CBLL1, ITLN1, KCNV1, SMPD4, DMKN, H4C16, EDA2R, GORASP2, VCAM1, RDH8, TSPAN15, IGLON5, SRRD, UBQLN3, MSL3, ZKSCAN7, CLVS1, GGA3, MPZL1, JUN, ZNF77, OR4K14, SDC3, OR1M1, CCN5,
SLX9, CKM, TMEM239, LILRB2, HIGD1B, TBX18, GRM8, CCL16, LRRC37B, FBXO7, CDH1, TNFRSF19, LY6G6C, CDPF1, GRIA4, AP2B1, KRCC1, MAGI2, MAP3K1, C22orf15, CCL7, HTR7, PTK2B, HSD3B1, ASIC4,
CD101, ALOX12, GAGE12H, CYB5R4, SLC7A1, IFNA21, SREBF1, OR2M3, TMEM132E, OR6C6, GNPNAT1, CLEC4D, PIEZO1, INVS, SMUG1, DNAJB6, MAP1LC3B2, CRYGD, CAPS, MAGEB4, EPS8L3, B4GALNT2, SLC25A33, ADAM11, PPP1R15A,
AMIGO1, TUBA3C, N4BP3, OR51I2, OR4A5, CNN2, LAMB2, ZNF473, DISP2, FNDC9, FAM234B, ZFP36L1, ARHGEF26, AARD, PNMA8A, OR51B4, PKN2, TMEM47, LHX6, SLC39A10, MCTP1, SLC22A25, NDRG1, PMM2, OR13F1,
DHH, ADAMTSL2, ARID1A, ZNF157, FTMT, SLC8A1, HIPK4, KY, STK32B, SLC8A2, TM2D1, FSCN3, RNF6, SAGE1, SLC7A5, WDR20, NCR3, PHLDB2, PCDHGB1, MPRIP, OR6Q1, EPHA10, DIRAS2

Set: HUCCT1
Link: https://depmap.org/portal/cell_line/ACH-000976
